# kynurenine metabolic process (GO:0070189)

Organism: Caenorhabditis elegans
Source: WormEnrichr library GO Biological Process AutoRIF
Set type: genes linked to the term through PubMed papers that mention both

Genes (10):
clp-9, iglr-1, inx-16, kynu-1, lrr-1, nkat-1, nkat-3, rcan-1, tsp-3, unc-36
